microRNA set: positive regulation of B cell receptor signaling pathway (GO:0050861)
Species: Homo sapiens
Database: miEAA, GO Annotations indirect mature

microRNAs (214):
hsa-let-7b-5p, hsa-let-7c-3p, hsa-miR-1-3p, hsa-miR-100-5p, hsa-miR-101-3p, hsa-miR-103a-3p, hsa-miR-105-5p, hsa-miR-106a-5p, hsa-miR-106b-5p, hsa-miR-1181, hsa-miR-122-5p, hsa-miR-1229-3p, hsa-miR-124-3p, hsa-miR-1248, hsa-miR-1252-3p, hsa-miR-1260b, hsa-miR-1261, hsa-miR-1264, hsa-miR-1265, hsa-miR-1277-5p, hsa-miR-130b-5p, hsa-miR-133a-3p, hsa-miR-1343-3p, hsa-miR-140-3p, hsa-miR-142-5p,
hsa-miR-1468-3p, hsa-miR-148a-3p, hsa-miR-148b-3p, hsa-miR-152-3p, hsa-miR-1537-5p, hsa-miR-155-5p, hsa-miR-16-5p, hsa-miR-17-5p, hsa-miR-184, hsa-miR-186-5p, hsa-miR-190a-3p, hsa-miR-19a-3p, hsa-miR-19b-3p, hsa-miR-208a-5p, hsa-miR-208b-5p, hsa-miR-20a-5p, hsa-miR-20b-5p, hsa-miR-216b-3p, hsa-miR-216b-5p, hsa-miR-218-5p, hsa-miR-22-3p, hsa-miR-221-5p, hsa-miR-223-5p, hsa-miR-24-3p, hsa-miR-2682-3p,
hsa-miR-26a-1-3p, hsa-miR-26a-2-3p, hsa-miR-27b-5p, hsa-miR-300, hsa-miR-30a-3p, hsa-miR-30d-3p, hsa-miR-30e-3p, hsa-miR-3128, hsa-miR-3152-3p, hsa-miR-3180-5p, hsa-miR-3183, hsa-miR-320a-3p, hsa-miR-324-5p, hsa-miR-335-3p, hsa-miR-335-5p, hsa-miR-33a-5p, hsa-miR-34a-5p, hsa-miR-3609, hsa-miR-3614-5p, hsa-miR-3646, hsa-miR-3650, hsa-miR-3667-3p, hsa-miR-367-5p, hsa-miR-3671, hsa-miR-3675-3p,
hsa-miR-3690, hsa-miR-376a-3p, hsa-miR-376c-3p, hsa-miR-377-3p, hsa-miR-381-3p, hsa-miR-3937, hsa-miR-3938, hsa-miR-423-5p, hsa-miR-4251, hsa-miR-4254, hsa-miR-4276, hsa-miR-4279, hsa-miR-4281, hsa-miR-4287, hsa-miR-4292, hsa-miR-4303, hsa-miR-4308, hsa-miR-431-5p, hsa-miR-432-5p, hsa-miR-4329, hsa-miR-4434, hsa-miR-4455, hsa-miR-4480, hsa-miR-4493, hsa-miR-4516,
hsa-miR-4517, hsa-miR-4531, hsa-miR-4639-5p, hsa-miR-4659a-3p, hsa-miR-4659b-3p, hsa-miR-4672, hsa-miR-4685-3p, hsa-miR-4718, hsa-miR-4720-5p, hsa-miR-4723-3p, hsa-miR-4742-3p, hsa-miR-4751, hsa-miR-4753-3p, hsa-miR-4778-3p, hsa-miR-4780, hsa-miR-4789-5p, hsa-miR-4796-3p, hsa-miR-4799-3p, hsa-miR-486-5p, hsa-miR-488-5p, hsa-miR-493-3p, hsa-miR-497-3p, hsa-miR-4999-5p, hsa-miR-499b-5p, hsa-miR-5008-3p,
hsa-miR-5011-5p, hsa-miR-511-3p, hsa-miR-512-3p, hsa-miR-512-5p, hsa-miR-5193, hsa-miR-5195-5p, hsa-miR-519d-3p, hsa-miR-520a-5p, hsa-miR-525-5p, hsa-miR-526b-3p, hsa-miR-526b-5p, hsa-miR-539-5p, hsa-miR-548ah-5p, hsa-miR-548aj-5p, hsa-miR-548aw, hsa-miR-548f-5p, hsa-miR-548g-5p, hsa-miR-548x-5p, hsa-miR-552-3p, hsa-miR-556-5p, hsa-miR-5588-5p, hsa-miR-5590-3p, hsa-miR-561-3p, hsa-miR-5689, hsa-miR-5702,
hsa-miR-5703, hsa-miR-574-5p, hsa-miR-577, hsa-miR-578, hsa-miR-582-5p, hsa-miR-591, hsa-miR-593-5p, hsa-miR-603, hsa-miR-605-3p, hsa-miR-607, hsa-miR-6074, hsa-miR-6126, hsa-miR-617, hsa-miR-619-3p, hsa-miR-623, hsa-miR-627-3p, hsa-miR-649, hsa-miR-6502-3p, hsa-miR-6504-3p, hsa-miR-6507-3p, hsa-miR-660-3p, hsa-miR-670-5p, hsa-miR-6731-3p, hsa-miR-6734-3p, hsa-miR-6737-3p,
hsa-miR-6747-3p, hsa-miR-6749-3p, hsa-miR-6752-3p, hsa-miR-6761-5p, hsa-miR-6768-5p, hsa-miR-6769b-3p, hsa-miR-6780a-3p, hsa-miR-6780b-3p, hsa-miR-6781-3p, hsa-miR-6783-3p, hsa-miR-6791-5p, hsa-miR-6809-3p, hsa-miR-6821-5p, hsa-miR-6845-3p, hsa-miR-6859-3p, hsa-miR-6864-5p, hsa-miR-6867-5p, hsa-miR-6868-3p, hsa-miR-6875-3p, hsa-miR-6881-3p, hsa-miR-6882-3p, hsa-miR-7106-3p, hsa-miR-7110-3p, hsa-miR-7113-3p, hsa-miR-7152-3p,
hsa-miR-7154-3p, hsa-miR-7157-3p, hsa-miR-769-3p, hsa-miR-7851-3p, hsa-miR-7853-5p, hsa-miR-8070, hsa-miR-8073, hsa-miR-8080, hsa-miR-8485, hsa-miR-877-3p, hsa-miR-890, hsa-miR-891a-3p, hsa-miR-9-5p, hsa-miR-93-5p
